# cellular sodium ion homeostasis

Organism: Homo sapiens
Source: Harmonizome dataset GO Biological Process Annotations 2015
Set type: biological process

Any process involved in the maintenance of an internal steady state of sodium ions at the level of a cell. (Gene Ontology, GO_0006883)

Genes (13):
- AGT (angiotensinogen)
- AGTR2 (angiotensin II receptor type 2)
- ATP1A1 (ATPase Na+/K+ transporting subunit alpha 1)
- ATP1A2 (ATPase Na+/K+ transporting subunit alpha 2)
- ATP1A3 (ATPase Na+/K+ transporting subunit alpha 3)
- ATP1B1 (ATPase Na+/K+ transporting subunit beta 1)
- ATP1B2 (ATPase Na+/K+ transporting subunit beta 2)
- ATP1B3 (ATPase Na+/K+ transporting subunit beta 3)
- C7 (complement C7)
- NEDD4L (NEDD4 like E3 ubiquitin protein ligase)
- SLC8A1 (solute carrier family 8 member A1)
- SLC9A1 (solute carrier family 9 member A1)
- TMPRSS3 (transmembrane serine protease 3)

Link: http://amigo.geneontology.org/amigo/term/GO:0006883
